Pelvetia fastigiata: curated Gene Ontology annotations
Source: UniProt-GOA
Evidence codes: ISS sequence or structural similarity

GTPase activity (molecular function, GO:0003924)
- TUBA1 (Tubulin alpha-1 chain): enables, ISS
- TUBA2 (Tubulin alpha-2 chain): enables, ISS
